GO term: N4-(beta-N-acetylglucosaminyl)-L-asparaginase activity
Species: Bos taurus
Database: Gene Ontology annotations
Description: Catalysis of the reaction: N(4)-(beta-N-acetyl-D-glucosaminyl)-L-asparagine + H2O = N-acetyl-beta-D-glucosaminylamine + L-aspartate + H+.
Identifier: GO:0003948
Parent terms: is a hydrolase activity, acting on carbon-nitrogen (but not peptide) bonds, in linear amides
Aspect: molecular function
Evidence codes: IBA biological aspect of ancestor; IEA electronic annotation

Genes annotated directly (1):
- AGA (aspartylglucosaminidase): enables, IEA; IBA
